# Serum gamma-glutamyl transferase measurement

Organism: Homo sapiens
Source: DisGeNET, all sources
Class: Laboratory Procedure

Score 0.1 to 0.3 (54):
- ALDH2 (aldehyde dehydrogenase 2 family member)
- PTTG1IP (PTTG1 interacting protein)
- FUT2 (fucosyltransferase 2 (H blood group))
- GCKR (glucokinase regulator)
- GGT1 (gamma-glutamyltransferase 1)
- GPLD1 (glycosylphosphatidylinositol specific phospholipase D1)
- HGFAC (HGF activator)
- ITGA1 (integrin subunit alpha 1)
- MYO1B (myosin IB)
- OAS1 (2'-5'-oligoadenylate synthetase 1)
- ATP8B1 (ATPase phospholipid transporting 8B1)
- RORA (RAR related orphan receptor A)
- SLC2A2 (solute carrier family 2 member 2)
- SUMO2 (small ubiquitin like modifier 2)
- TBL1X (transducin beta like 1 X-linked)
- HNF1A (HNF1 homeobox A)
- TM4SF4 (transmembrane 4 L six family member 4)
- OASL (2'-5'-oligoadenylate synthetase like)
- ABCB11 (ATP binding cassette subfamily B member 11)
- SYNJ2 (synaptojanin 2)
- DLG5 (discs large MAGUK scaffold protein 5)
- CEPT1 (choline/ethanolamine phosphotransferase 1)
- ARPP21 (cAMP regulated phosphoprotein 21)
- IKZF2 (IKAROS family zinc finger 2)
- LMTK2 (lemur tail kinase 2)
- KDM1A (lysine demethylase 1A)
- CUX2 (cut like homeobox 2)
- SLC24A2 (solute carrier family 24 member 2)
- CYFIP2 (cytoplasmic FMR1 interacting protein 2)
- PKN3 (protein kinase N3)
- MLXIPL (MLX interacting protein like)
- JPH3 (junctophilin 3)
- MICAL3 (microtubule associated monooxygenase, calponin and LIM domain containing 3)
- C12orf43 (chromosome 12 open reading frame 43)
- EFHD1 (EF-hand domain family member D1)
- CD276 (CD276 molecule)
- TEX35 (testis expressed 35)
- MLIP (muscular LMNA interacting protein)
- NUP210L (nucleoporin 210 like)
- EXOC3L4 (exocyst complex component 3 like 4)
- ZNF827 (zinc finger protein 827)
- FSIP1 (fibrous sheath interacting protein 1)
- HECTD4 (HECT domain E3 ubiquitin protein ligase 4)
- HNF1A-AS1 (HNF1A antisense RNA 1)
- LINC00442 (long independently transcribed non-coding RNA 442)
- LRRC75B (leucine rich repeat containing 75B)
- SOX9-AS1 (SOX9 antisense RNA 1)
- C1orf220 (chromosome 1 putative open reading frame 220)
- LINC00862 (long independently transcribed non-coding RNA 862)
- DLG5-AS1 (DLG5 antisense RNA 1)
- PKN2-AS1 (PKN2 antisense RNA 1)
- LINC02097 (long independently transcribed non-coding RNA 2097)
- RORA-AS1 (RORA antisense RNA 1)
- LINC02682 (long independently transcribed non-coding RNA 2682)

UMLS: C1278049
